# CMLT1 HAEMATOPOIETIC AND LYMPHOID TISSUE

Organism: Homo sapiens
Source: Enrichr library Cancer Cell Line Encyclopedia
Set type: genes highly expressed in a cancer cell line relative to other lines
Resource: https://portals.broadinstitute.org/ccle/home

Genes (323):
SEPTIN1, ABCC8, ACAP1, ACSF3, ADA2, ADAMTS17, ADTRP, AFF2, AIF1, AMELX, ANKRD34C, ANKRD55, ANKRD7, APLNR, APOL4, ARHGAP19-SLIT1, ARHGAP4, ARSG, ATF5, ATXN7L1, BACH2, BCL11B, BCL2, BDH2, BOLL,
C22orf46P, C3orf18, C3orf62, C8orf44, CA6, CACNA2D2, CACNB2, CARF, CASC15, CASTOR1, CATSPERB, CCDC136, CCDC152, CD247, CD300C, CD3D, CD3E, CD3G, CD4, CD5, CD6, CD69, CD7, CD79A, CD8A,
CD96, CEACAM21, CELF5, CES4A, CFAP44, CFTR, CISH, CRTC3, CSRNP2, CXorf58, CXorf65, CYMP, CYSLTR1, CYSLTR2, DBIL5P2, DEF6, DENND1C, DGKA, DISP3, DOCK3, DOK2, DRAXIN, EDEM1, ELOVL4, ENPEP,
EPC1, EPHB6, EPM2A, ERVFRD-1, FAM13A-AS1, FBXW4P1, FBXW7, FHIT, FLJ35024, FLJ38379, FLJ40852, FLT1, FLT3LG, FOXB1, FYB1, GAB2, GABRB2, GABRG2, GNA15, GP5, GPR174, GPR34, GPR65, GRAP2, GRK3,
GRK4, GZMA, GZMK, GZMM, HDAC4, HEMK1, HS3ST4, HUWE1, ICOS, IGSF9B, IKZF2, IKZF4, IL16, IL23A, IL2RB, IL2RG, INPP5K, ITGB2, ITIH4, ITK, ITM2A, JAKMIP1, JARID2, KCNJ11, KDM4B,
KDM6B, KIF21B, KIR3DL1, KIR3DL2, KLHDC1, KLHL3, KLKB1, LAIR1, LAIR2, LAT, LAX1, LCK, LCP2, LDLRAD4, LEF1, LINC00324, LINC00852, LINC01550, LINC01590, LINC02210, LNPK, LOC100128590, LOC100130219, LOC100130503, LOC100505491,
LOC100505725, LOC100505746, LOC100505920, LOC100506047, LOC100506124, LOC100506546, LOC100506606, LOC100507322, LOC100507600, LOC100652952, LOC221442, LOC257358, LOC284561, LOC284801, LOC439949, LOC643201, LOC645321, LOC646576, LOC728084, LOC728606, LOC729296, LOC731789, LPAL2, LRCH4, LRP1B,
LRRC70, LRRTM2, LTB, LY9, MAL, MALRD1, MAP2K5, MATK, MCF2L2, MFHAS1, MGC12916, MIR646HG, MKX, MROCKI, MROH8, MYO1G, MYOM2, N4BP2, N4BP2L2-IT2, NCR3, NDST3, NEMP2, NKG7, NLRC3, NTNG2,
NUDT10, NXF3, OGN, OLAH, P2RY10, P2RY8, PAFAH2, PAK2, PARVG, PCAT19, PDE3B, PDE4A, PDE4D, PELI2, PER1, PIK3R5, PIK3R6, PIM1, PITPNM2, PLCH1, PLEKHM1, PLXDC1, POC1B, PPM1M, PPP1R16B,
PPP1R1C, PPP2R3B, PPP6R2, PRF1, PRKCE, PRKCQ, PRKD2, PRMT7, PTPRCAP, PVRIG, PYHIN1, RAB37, RAB39B, RAG1, RAG2, RAPGEF1, RASA3, RASSF8, RDH10, RETN, RGL4, RGS14, RGS16, RHOH, RLN1,
RNF166, RNF44, RORB, RPRM, S1PR4, SALL3, SASH3, SBF1, SEC31B, SEMA4D, SH2D1A, SIRPG, SIT1, SKAP1, SLA2, SLC25A42, SLC35F3, SLC35F4, SLC44A5, SLC7A3, SLCO1A2, SLCO6A1, SLIT1, SMIM24, SMPD3,
SNTG2, SNX20, SOCS1, SP4, SPNS3, SPOCK2, STAT4, TAFA2, TAS2R14, TBC1D10C, TBC1D22B, TCF7, TDRD5, TESPA1, TEX19, TFDP2, TLR9, TM6SF1, TMEM217, TMEM71, TMIGD2, TMPRSS3, TNFSF8, TOX, TRAC,
TRAF3IP3, TRAT1, TRBC2, TRBV7-8, TREML2, TSHR, TSKS, TTC16, UBASH3A, UGP2, USP44, WDR64, XCL1, XPNPEP2, YPEL4, ZAP70, ZKSCAN2, ZNF22-AS1, ZNF275, ZNF286A, ZNF423, ZNF862, ZSCAN25
